Organism: Homo sapiens
Source: miEAA, GO Annotations indirect mature

microRNAs (124):
- hsa-let-7b-5p
- hsa-miR-101-3p
- hsa-miR-10b-5p
- hsa-miR-124-3p
- hsa-miR-1277-3p
- hsa-miR-129-5p
- hsa-miR-133a-3p
- hsa-miR-139-5p
- hsa-miR-144-3p
- hsa-miR-146a-5p
- hsa-miR-153-5p
- hsa-miR-155-5p
- hsa-miR-15a-5p
- hsa-miR-15b-5p
- hsa-miR-16-5p
- hsa-miR-181a-5p
- hsa-miR-186-5p
- hsa-miR-18a-5p
- hsa-miR-1910-3p
- hsa-miR-193b-5p
- hsa-miR-195-5p
- hsa-miR-200b-3p
- hsa-miR-200c-3p
- hsa-miR-204-5p
- hsa-miR-208a-5p
- hsa-miR-208b-5p
- hsa-miR-211-5p
- hsa-miR-218-5p
- hsa-miR-23b-3p
- hsa-miR-24-3p
- hsa-miR-2467-3p
- hsa-miR-25-3p
- hsa-miR-2681-5p
- hsa-miR-27b-3p
- hsa-miR-296-5p
- hsa-miR-302f
- hsa-miR-3064-3p
- hsa-miR-30a-3p
- hsa-miR-30a-5p
- hsa-miR-30b-5p
- hsa-miR-30c-5p
- hsa-miR-30d-5p
- hsa-miR-30e-5p
- hsa-miR-3133
- hsa-miR-3140-3p
- hsa-miR-32-3p
- hsa-miR-32-5p
- hsa-miR-320a-3p
- hsa-miR-320b
- hsa-miR-320c
- hsa-miR-320d
- hsa-miR-326
- hsa-miR-335-3p
- hsa-miR-34a-5p
- hsa-miR-34b-3p
- hsa-miR-34c-5p
- hsa-miR-3609
- hsa-miR-3622a-3p
- hsa-miR-3622b-3p
- hsa-miR-363-3p
- hsa-miR-367-3p
- hsa-miR-3680-3p
- hsa-miR-3714
- hsa-miR-375-3p
- hsa-miR-3923
- hsa-miR-410-3p
- hsa-miR-424-5p
- hsa-miR-4318
- hsa-miR-4429
- hsa-miR-4446-5p
- hsa-miR-4468
- hsa-miR-4474-3p
- hsa-miR-449a
- hsa-miR-450b-5p
- hsa-miR-4693-5p
- hsa-miR-4708-3p
- hsa-miR-4715-3p
- hsa-miR-4742-5p
- hsa-miR-4755-5p
- hsa-miR-4760-5p
- hsa-miR-4774-5p
- hsa-miR-4793-5p
- hsa-miR-490-3p
- hsa-miR-497-5p
- hsa-miR-5006-3p
- hsa-miR-507
- hsa-miR-5088-3p
- hsa-miR-515-5p
- hsa-miR-5196-3p
- hsa-miR-519d-5p
- hsa-miR-519e-5p
- hsa-miR-532-5p
- hsa-miR-545-3p
- hsa-miR-548ac
- hsa-miR-548ah-5p
- hsa-miR-548bb-3p
- hsa-miR-548d-3p
- hsa-miR-548h-3p
- hsa-miR-548z
- hsa-miR-557
- hsa-miR-5585-3p
- hsa-miR-561-3p
- hsa-miR-5695
- hsa-miR-6077
- hsa-miR-619-3p
- hsa-miR-623
- hsa-miR-627-3p
- hsa-miR-6511a-5p
- hsa-miR-6511b-5p
- hsa-miR-6761-3p
- hsa-miR-6765-3p
- hsa-miR-6809-5p
- hsa-miR-6811-5p
- hsa-miR-6814-5p
- hsa-miR-6815-3p
- hsa-miR-6838-5p
- hsa-miR-7-5p
- hsa-miR-8061
- hsa-miR-892a
- hsa-miR-9-3p
- hsa-miR-9-5p
- hsa-miR-92a-3p
- hsa-miR-92b-3p
- hsa-miR-935

microRNA set: endocardium morphogenesis (GO:0003160)
